Phenotype: normal actomyosin contractile ring
Species: Schizosaccharomyces pombe
Database: PomBase single-locus phenotype annotations
Description: A physical cellular phenotype observed in the vegetative growth phase of the life cycle in which the position, composition or morphology of the of the actomyosin contractile ring is normal (i.e. indistinguishable from wild type).
Identifier: FYPO:0004740
Synonyms: normal actomyosin contractile ring during vegetative growth
Parent terms: is a normal subcellular component during vegetative growth
Child terms with annotated genes: normal F-actin level in actomyosin contractile ring during anaphase B (1)

Genes whose perturbation gives this phenotype (2):
- cdc12 (cytokinetic formin Cdc12): cdc12-6A (amino_acid_mutation, Not assayed or wild type, microscopy) PMID:29343550
- smi1 (beta-glucan synthase adaptor protein Smi1): smi1-1 (amino_acid_mutation, Not assayed or wild type, microscopy) PMID:34910579
